molecular adaptor activity
Drosophila melanogaster, Gene Ontology annotations

The binding activity of a molecule that brings together two or more molecules through a selective, non-covalent, often stoichiometric interaction, permitting those molecules to function in a coordinated way.

Identifier: GO:0060090
Synonyms: binding, bridging
Parent terms: is a molecular_function
Child terms with annotated genes: triplet codon-amino acid adaptor activity (312); protein-macromolecule adaptor activity (363); DNA-DNA tethering activity (4); membrane-membrane adaptor activity (24)
Aspect: molecular function
Further genes annotated only to more specific terms: 690
Evidence codes: EXP inferred from experiment; IBA biological aspect of ancestor; IDA direct assay; IEA electronic annotation; IGI genetic interaction; IMP mutant phenotype; IPI physical interaction; ISS sequence or structural similarity

Genes annotated directly (21):
- Apc2 (Adenomatous polyposis coli 2): enables, IMP (part of negative regulation of canonical Wnt signaling pathway; has input Axn) PMID:22645652
- Axn (Axin): enables, IGI with sgg, CkIalpha (part of negative regulation of canonical Wnt signaling pathway) PMID:14966281; IBA
- CG10939 (uncharacterized protein): enables, IPI with Moe, Slik PMID:20215404
- CG2747 (uncharacterized protein): enables, IMP (has input AP-1 adaptor complex) PMID:37872872
- CG34297 (uncharacterized protein): enables, ISS
- CG4935 (uncharacterized protein): enables, ISS
- CG8858 (uncharacterized protein): enables, IEA; IBA
- Chrac-16 (Chromatin accessibility complex 16kD protein): enables, EXP PMID:16260604
- dachs (dachs): enables, IDA PMID:24393048
- Dfd (Deformed): enables, EXP PMID:30802457
- Git (G protein-coupled receptor kinase interacting ArfGAP): enables, IMP (part of positive regulation of hippo signaling; has input hpo) PMID:25484297
- Lamtor1 (Late endosomal/lysosomal adaptor, MAPK and MTOR activator 1): contributes to, IBA
- Lamtor2 (Late endosomal/lysosomal adaptor, MAPK and MTOR activator 2): contributes to, ISS | enables, IEA
- Lamtor3 (Late endosomal/lysosomal adaptor, MAPK and MTOR activator 3): contributes to, ISS; IBA
- Lamtor4 (Late endosomal/lysosomal adaptor, MAPK and MTOR activator 4): contributes to, ISS
- RtGEF (Rho-type guanine nucleotide exchange factor): enables, IMP (part of positive regulation of hippo signaling; has input hpo) PMID:25484297
- sas (stranded at second): enables, IDA (has input Arc1) PMID:37326306
- Sas-4 (Spindle assembly abnormal 4): enables, IPI with Cp190, cnn, Plp, asl PMID:21694707
- sav (salvador): enables, IGI with wts, hpo (part of hippo signaling) PMID:12941274; IEA
- spoon (spoonbill): enables, ISS
- sw (short wing): enables, EXP PMID:19759397; IDA PMID:19759397

Genes annotated directly: enables, IBA (68):
CG16995, PSMG1, ECSIT, CG31286, CG31296, CG43776, CG9400, CG18748, scpr-B, Dyb, CG34002, CG34049, CG10651, antr, cnn, Atg17, CG11977, CG32313, CG18744, Not1, kibra, CG18268, CG3226, Ag5r2, Vdup1,
CG31482, vlc, Sgt, CG8072, Septin5, Septin2, CG2993, CG10508, CG18747, CG42780, CG18745, CG2641, Pldn, CG32679, CG43775, Leash, Nelf-A, Sem1, CG4270, Fis1, Rev1, shtd, CG43777, scpr-C, CG12321,
CG3014, Septin1, CG1105, CG8483, Ag5r, CG30486, pnut, CG14696, CG9822, CG10086, Septin4, scpr-A, CG42564, CG17575, CG6628, CG18746, CG17974, CG3640

Genes annotated directly: enables, IEA (4):
CG3632 CG6051 Plp RagC-D
